Organism: Homo sapiens
Source: Harmonizome dataset Pathway Commons Protein-Protein Interactions
Set type: interacting protein
Association: protein-protein associations from low-throughput or high-throughput protein-protein interaction data
Measurement: association by data aggregation

Genes (4):
HNF1A HNF4A LAMTOR5 UBC

Gene list: AKR1C2
aldo-keto reductase family 1, member C2. This gene encodes a member of the aldo/keto reductase superfamily, which consists of more than 40 known enzymes and proteins. These enzymes catalyze the conversion of aldehydes and ketones to their corresponding alcohols using NADH and/or NADPH as cofactors. The enzymes display overlapping but distinct substrate specificity. This enzyme binds bile acid with high affinity, and shows minimal 3-alpha-hydroxysteroid dehydrogenase activity. This gene shares high sequence identity with three other gene members and is clustered with those three genes at chromosome 10p15-p14. Three transcript variants encoding two different isoforms have been found for this gene. [provided by RefSeq, Dec 2011] (NCBI Entrez Gene Database, 1646)
Link: http://www.ncbi.nlm.nih.gov/gene/1646
